Phenotype: Absent corneal reflex
Species: Homo sapiens
Database: Human Phenotype Ontology gene annotations
Description: Absence of the corneal blinking reflex, which normally induces involuntary blinking of the eyelids following contact of the cornea. The corneal blink reflex is caused by a loop between the trigeminal sensory nerves and the facial motor (VII) nerve innervation of the orbicularis oculi muscles.
Identifier: HP:0034252
Parent terms: is a Abnormal corneal reflex

Genes with this phenotype in their diseases (3):
- DST (dystonin): hereditary sensory and autonomic neuropathy type 6 (OMIM:614653, 1/3)
- LIFR (LIF receptor subunit alpha): Stüve-Wiedemann syndrome 1 (OMIM:601559, 8/8)
- NEUROG1 (neurogenin 1): cranial dysinnervation disorder, congenital, with absent corneal reflex and developmental delay (OMIM:620469, 1/1)
